Set: 17711579-Table3b
Species: Homo sapiens
Database: Harmonizome dataset GeneSigDB Published Gene Signatures
Study: PMID:17711579
Link: http://genesigdb.org/genesigdb/signaturedetail.jsp?signatureId=17711579-Table3b
Set type: PubMedID
Association: gene-PubMedID associations by PubMedID of publication reporting gene signature
Measurement: association by data aggregation

Genes (9):
- BAG4 (BAG cochaperone 4)
- BCL2L11 (BCL2 like 11)
- BIRC7 (baculoviral IAP repeat containing 7)
- CENPS (centromere protein S)
- ING2 (inhibitor of growth family member 2)
- MXD4 (MAX dimerization protein 4)
- PAWR (pro-apoptotic WT1 regulator)
- PDCD6 (programmed cell death 6)
- TNFAIP8 (TNF alpha induced protein 8)
